# negative regulation of autophagy

Organism: Macaca mulatta
Source: Gene Ontology annotations
Aspect: biological process
Evidence codes: IBA biological aspect of ancestor; IEA electronic annotation; ISS sequence or structural similarity

Any process that stops, prevents, or reduces the frequency, rate or extent of autophagy. Autophagy is the process in which cells digest parts of their own cytoplasm.

Genes annotated directly (5):
- BMF (Bcl2 modifying factor): involved in, IBA; IEA
- MTMR9 (myotubularin related protein 9): involved in, IBA; IEA
- LEP (leptin): involved in, IEA; ISS
- RRAGA (Ras related GTP binding A): involved in, IBA; IEA
- LEPR (leptin receptor): involved in, IEA; ISS

Genes annotated directly: involved in, IEA (26):
- AKT1 (AKT serine/threonine kinase 1)
- BCL2 (BCL2 apoptosis regulator)
- CPTP (ceramide-1-phosphate transfer protein)
- EIF4G1 (eukaryotic translation initiation factor 4 gamma 1)
- EIF4G2 (eukaryotic translation initiation factor 4 gamma 2)
- EP300 (E1A binding protein p300)
- F7H478
- FOXK1 (forkhead box K1)
- FOXK2 (forkhead box K2)
- IL10 (interleukin 10)
- IL10RA (interleukin 10 receptor subunit alpha)
- KDM4A (lysine demethylase 4A)
- MCL1 (MCL1 apoptosis regulator, BCL2 family member)
- MTOR (mechanistic target of rapamycin kinase)
- RPTOR (regulatory associated protein of MTOR complex 1)
- SIRT2 (sirtuin 2)
- STAT3 (signal transducer and activator of transcription 3)
- STK38L (serine/threonine kinase 38 like)
- TAB2 (TGF-beta activated kinase 1 (MAP3K7) binding protein 2)
- TAB3 (TGF-beta activated kinase 1 (MAP3K7) binding protein 3)
- TBC1D14 (TBC1 domain family member 14)
- TREM2 (triggering receptor expressed on myeloid cells 2)
- TRIM27 (tripartite motif containing 27)
- VHL (von Hippel-Lindau tumor suppressor)
- WNK1 (WNK lysine deficient protein kinase 1)
- ZKSCAN3 (zinc finger with KRAB and SCAN domains 3)

Genes annotated directly: involved in, IBA (6):
RRAGC RRAGD DAP RRAGB DAPL1 TPT1

Further genes annotated to more specific terms (26):
- CLEC16A (C-type lectin domain containing 16A)
- CTSA (cathepsin A)
- EGFR (epidermal growth factor receptor)
- FBXL4 (F-box and leucine rich repeat protein 4)
- FEZ1 (fasciculation and elongation protein zeta 1)
- FEZ2 (fasciculation and elongation protein zeta 2)
- HDAC6 (histone deacetylase 6)
- HTRA2 (HtrA serine peptidase 2)
- LRRK2 (leucine rich repeat kinase 2)
- LYPLA1 (lysophospholipase 1)
- MTM1 (myotubularin 1)
- PHF23 (PHD finger protein 23)
- PINK1 (PTEN induced kinase 1)
- PPTC7 (protein phosphatase targeting COQ7)
- QSOX1 (quiescin sulfhydryl oxidase 1)
- SCFD1 (sec1 family domain containing 1)
- SEC22B (SEC22 homolog B, vesicle trafficking protein)
- SMCR8 (SMCR8-C9orf72 complex subunit)
- SNCA (synuclein alpha)
- SNRNP70 (small nuclear ribonucleoprotein U1 subunit 70)
- TMEM39A (transmembrane protein 39A)
- TSPO (translocator protein)
- UBQLN4 (ubiquilin 4)
- USP30 (ubiquitin specific peptidase 30)
- USP36 (ubiquitin specific peptidase 36)
- VPS13C (vacuolar protein sorting 13 homolog C)

Identifier: GO:0010507
Parent terms: is a negative regulation of catabolic process; is a regulation of autophagy
Regulates: negatively regulates autophagy
Child terms with annotated genes: negative regulation of macroautophagy (25); negative regulation of autophagy of mitochondrion (7); negative regulation of chaperone-mediated autophagy (3)
